Organism: Homo sapiens
Source: Harmonizome dataset PFOCR Pathway Figure Associations 2023
Set type: pathway

Genes (10):
- BAD (BCL2 associated agonist of cell death)
- MDM2 (MDM2 proto-oncogene)
- MLST8 (MTOR associated protein MLST8)
- MTOR (mechanistic target of rapamycin kinase)
- PDK1 (pyruvate dehydrogenase kinase 1)
- PTEN (phosphatase and tensin homolog)
- RHEB (Ras homolog, mTORC1 binding)
- RICTOR (RPTOR independent companion of MTOR complex 2)
- TSC1 (TSC complex subunit 1)
- TSC2 (TSC complex subunit 2)

Gene list: PMC2834432__F1
Phosphatidylinositol 3-kinase (PI3K) signaling cascade (Pathway Figure Optical Character Recognition, )
Study: PMC2834432
Link: https://pfocr.wikipathways.org/figures/PMC2834432__F1.html
